White bream virus (strain DF24/00): curated Gene Ontology annotations
Source: UniProt-GOA
Evidence codes: IDA direct assay; ISS sequence or structural similarity

RNA 5'-cap (guanine-N7)-methylation (biological process, GO:0106005)
- rep (Replicase polyprotein 1ab): involved in, IDA PMID:36265859
- 1a (Replicase polyprotein 1a): involved in, IDA PMID:36265859

methyltransferase cap1 activity (molecular function, GO:0004483)
- rep: enables, ISS
